Transcription factor: DRGX (dorsal root ganglia homeobox)
Species: Homo sapiens
Database: ChEA3 tissue library, adipose
Content: genes co-expressed with the factor in samples of this tissue

Co-expressed genes (300):
SAMD13, IFNA1, ANXA10, PLAT, CTB-159G17.4, PENK, MOXD1, COL22A1, SERF1AP1, PTHLH, FGF16, ESM1, IFNA13, NPPC, TIMP1, CYTL1, SCUBE3, EPGN, VCAN, NTS, MICA, MMP16, AC005086.3, LXN, PDE4D,
RP13-585F24.1, ADAMTS6, SLC20A1, HPD, TEX36, RGS4, TMEM200A, IQCJ, HAS1, FBN1, NGEF, PLLP, AC008694.2, CUL4B, GCLM, CFAP96, CDH10, RP11-592N21.1, RP11-479I16.2, PCSK1, EIF4A1P7, PPP1R3C, POGLUT2, GAPDHP1, PROCR,
ADGRL2, TTI2, RPEP1, DCBLD2, CTC-441N14.4, NTN4, NANOGP6, GOLIM4, CTC-451P13.1, ALDH1A3, ANO4, HAS2, IGFBP3, NAP1L3, SRXN1, KIF7, TMTC3, MCFD2, PAPPA2, IFNWP19, LACC1, SLC2A13, NF1P1, AJAP1, F2RL1,
NF1P8, DIRAS3, GOPC, ADGRF4, RP11-864N7.2, PCDHGB4, TP53TG3B, MEDAG, SUSD5, FAM167A, FOXE1, CD59, CHMP1B, CTD-2161E19.1, PIP5K1P2, SLC1A1, PNMA2, KCNQ5, LOXL3, SAMD15, P4HA1, EIF2S3B, H1-3, UGDH, NUDT11,
CBX3P9, TRH, P4HA3, SYT11, RPL35P6, GUCY2F, HSD11B1, NF1P6, RPS23P3, CST2, SLC16A4, PRDX3P2, H4C11, FGF7, NPM1P35, RP11-108A14.2, RPL23AP49, RHCG, SETP14, VEPH1, ALCAM, CTD-2194F4.2, CALU, STK32B, SGTB,
CHRNE, ZNF474, PLAUR, NACA2, PTGES, SNX25, ANKRD26P1, ITGB1, CDH11, PSD3, HHIPL2, COL13A1, CPT1C, NNMT, PF4V1, RPS3AP26, FZD8, PTCH2, RP11-700P18.2, HSPA13, CCDC177, IFNE, SYNDIG1, ROS1, GRAMD1B,
RP11-432B6.3, RP11-114F3.2, RPL4P5, PWP2, EDEM3, RP11-345I18.1, RPS27P29, SLC7A11, BDNF, ASAH2B, H2AC7, RP11-582E3.4, C1GALT1C1, TXNRD1, UBE2U, LYPD1, ZNF286A, DCAF13P3, CHST11, RP1-99E18.2, GALNT1, AC097711.1, GAP43, GFPT2, BDKRB1,
ARHGAP36, LUZP4, LPCAT1, SUPT4H1P1, PRSS3, RP11-395C3.1, DNAJC1, RP11-543P15.1, P2RY6, IKBIP, RIMBP3C, CCK, TGFBI, EDIL3, OXCT2P1, RAB3B, SUPT20HL1, HIF1A, SOCS5, STK17A, BCAT1, JAM3, PFKP, GNG12, DCBLD1,
AC073621.2, FEZ1, PPP1R14C, RARS1, NLRP10, FKBP14, NALF1, RPTN, NEK10, RPS26P8, ARMCX2, TDRD1, CEND1, LIPM, PTGFRN, RP11-361F15.5, RP11-678B3.1, EXT2, SOCS6, PDE7B, TXNDC5, PSKH2, PRNP, ERCC6, KCNN4,
LAMC1, SYNJ2, FAM204CP, ABC14-864958H18.2, ZNF425, ZNF239, PDGFRA, SLC16A1, ULBP2, FMN2, RP11-420B22.2, KY, PPAT, CCNE1, YAP1P1, ITGA5, RASSF8, GSTT2, SOCS5P3, UGGT2, MAGT1, RP11-441M10.1, TUBB3, AGPAT5, MORF4L2,
HNRNPA1P55, DAOA, ADORA2B, S1PR3, MAK16, CCIN, CCL26, SEC14L2, LPAR1, MGAT5, TXN, LMO7, PAPPA, AC124312.1, RPS26P52, PAFAH1B2, NF1P5, COL6A3, STX1A, PRRX2, TGIF1, LMAN1, EPRS1, RPL32P29, YIPF5,
VMP1, MPZL1, RP11-745A24.1, NIBAN2, FKBP7, RPL17P50, NF1P2, NCS1, RP11-536C10.12, KBTBD8, DYNC1I2P1, PVR, WNT5A, RAB39B, MINPP1, RP11-114F3.5, CEP170, NF1P4, PTGIS, GNPNAT1, RPSA2, RP11-598P20.3, RP4-706A16.3, HTR7P1, RP11-587D21.1
